# Anterior group of the dorsal thalamus

Organism: Mus musculus
Source: Enrichr library Allen Brain Atlas
Set type: genes expressed above or below the brain average in a brain structure
Resource: http://www.brain-map.org/

Up-regulated or higher (301):
Abca4, Abhd12b, Acaa2, Acacb, Ace, Adamts19, Adarb2, Adgra1, Agmo, Ak4, Ak7, Amotl1, Anapc7, Ankrd34c, Aqp1, Aqp2, Arhgef26, Artn, Atp10a, Atp11a, Atp7a, Avpi1, Awat2, Bloc1s1, Bok,
Borcs5, C11ORF88, C15ORF26, C16ORF78, C1ORF192, C1ORF95, C2ORF40, C9ORF135, C9ORF142, Ca12, Cab39l, Cacna1c, Calml4, Camk1d, Ccbe1, Ccdc125, Ccdc134, Ccdc136, Cd109, Cd3d, Cd82, Cd9, Chrna4, Chst10, Cldn1,
Cldn2, Clec14a, Clmn, Clu, Clvs2, Cnksr3, Cntn4, Col8a2, Col9a3, Creg1, Crlf1, Crls1, Ctnnb1, Ctsc, Cwh43, Cyb5r2, Dclre1b, Ddah1, DEFB116, Cit, Dnali1, Dnmt3l, Dock10, Drd3, Dsg3,
Dsg4, Duox1, Echdc2, Eml3, Epha1, Ephx1, Epn3, Epo, Ero1b, Esr2, Extl3, Ezr, Fam151b, Fam161a, Fam91a1, Far2, Fem1c, Fhdc1, Flnb, Fryl, Fyn, Gabra4, Gabrd, Galnt17, Gbe1,
Gbx2, Rgs16, Ggh, Gjc1, Glrx2, Gpr12, Gpx1, Grid2ip, Grk5, Grm1, Gss, Gtsf1, Hnrnph3, Hydin, Iah1, Id4, Ifnb1, Igf1r, Igfbp2, Il1r1, Inpp4b, Inpp5a, Irag1, Irf8, Itgb2,
Iyd, Kbtbd2, Kcnc2, Kcnj12, Kcnj13, KIAA2022, Kitl, Krt18, L1cam, Lama5, Lamc3, Lamp2, Lats2, Lef1, LHFP, LOC101929327, Loxl2, Lpl, Lpo, Lrp10, Lrrc36, Lrrtm2, Lrtm2, Maob, Mcub,
Mefv, Mfrp, Mgst2, Mical2, Mmgt1, Mob1a, Mospd2, Mrpl41, Mrps28, Msx1, Mtg1, Musk, Myo5c, Naa30, Nanos1, Necab1, Nectin3, Nid2, Nkd1, Npc2, Npy2r, Nr4a3, Ntng1, Ogfrl1, Oprm1,
Or14j1, Or4k5, Or52b4, Or6n1, Osbpl5, Oxsr1, P2ry1, Pappa2, Parvb, Pbxip1, Pcolce, Pcolce2, Pde7b, Pdp1, Phactr2, Pkp2, Plekhg1, Pltp, Pold4, Postn, Ppfibp1, Ppp4r4, Prkcd, Prkch, Prkg2,
Prlr, Prom2, Prox1, Prps2, Ptges3l, Ptpn3, Ptpn4, Rab37, Rabgap1l, Ramp3, Rasl11a, Raver2, Rbfox1, Rbm27, Rbm47, Rgs20, RNASET2, Rnf182, Robo1, Rora, Rorb, Rrad, Rreb1, Rrm2, Rspo1,
Samd5, Scai, Sema3b, Sema4d, Sephs2, Serpina7, Serpinh1, Sh3d19, Shc1, Shisal1, Slc11a1, Slc13a4, Slc26a11, Slc29a1, Slc39a12, Slc39a13, Slc5a12, Slc6a16, Slitrk6, Smad2, Sntb1, Snx29, Socs6, Sostdc1, Spag8,
St3gal4, St6galnac2, Stag2, Steap1, Stra6, Stxbp4, Syt6, Syt9, Tafa4, Tbck, Tcf7l2, Tcn2, Tekt1, Tekt5, Tifa, Timp3, Tlcd4, Tln2, TMEM110-MUSTN1, Tmem72, Tmem8b, Tnfaip8l3, Tnnt1, Tpd52l1, Trhde,
Triobp, Trit1, Trp73, Trpm3, Trpm6, Trps1, Trpv2, Trpv4, Tshr, Ttc21a, Ttll10, Ttr, Txndc8, Unc5c, Vangl1, Vps13c, Wdr54, Wfdc2, Xkr9, Ybey, Zan, Zfp579, Zfp804a, Zic1, Zic4,
Zmat4

Down-regulated or lower (300):
Blcap, Tat, Zg16, Hectd2, Guca1b, Negr1, Syt2, Bcl10, Rhbdf1, Megf8, Stx1b, Bach1, Slc19a2, Ppm1d, Crh, Podxl2, Tram2, Pold2, Slc6a1, Lgr5, Gjd2, Tpbg, Asphd2, Kcnc4, Adss1,
Peg10, Cdh18, Rps19, Ube2q2, Fam98c, Best2, Inpp5f, Camp, Gng11, Szt2, Shh, Gfm2, Ssbp2, Scamp3, Lyzl6, Ptchd1, Mafk, Amy2b, Mapk6, Idua, Syt4, Ilkap, Brd8, FAM205A, Abhd11,
Tmem94, Mppe1, Rhbdd2, Etv6, Cryzl1, Mcm3ap, Grid2, Eddm3b, Rnf208, Tmem125, Pde3b, Iqch, Pdk3, Gfpt2, Abhd16a, Plekhf2, Sgcd, Rdh12, Rab9, Trmt6, Dnajb4, Cldn9, Fxyd6, Gfi1b, Nynrin,
Castor2, C5ORF63, Hlcs, Eif5, Slc47a1, Grp, Col11a1, Mab21l1, Hmox2, Cln3, Radil, Bivm, Serpina12, Rcan1, Mfsd6, Pcdh11x, Cmtm4, Sv2c, ISY1-RAB43, Riok1, Tulp4, Plxna3, Ascc3, Il2rb, Mlxipl,
Tmem11, Insyn2a, L3mbtl4, Tmem128, Ppcs, Bscl2, Camk2g, Rgs10, Ndufs1, Itfg1, Tmem240, Lrit2, C1d, Cnga2, Wnt1, Erp29, Elmod1, Rragb, Tnfrsf21, Tmed4, Ripply3, F2rl2, Lrrc69, Sgcz, Cst5,
Rax, Htr2a, Ptcd2, Nova1, Lmo1, Syn3, Aldh1l2, Fscn2, Uncx, Ppp2r2b, Cdk2ap1, Taf1d, Kcnt1, Cygb, Lmbr1l, Agtr1a, Cnr1, Mthfd2, Ptgs1, Pax9, Parm1, Adcy7, Sigmar1, Fbxo2, Ndufaf2,
Vwa5b2, Lgals8, Dpysl4, UGT2B28, Rnf40, Dok5, C6ORF203, Ldoc1, Meis3, Csrnp2, Slc35a4, Zdhhc20, Pkig, Tmem117, Rnf138, Cdc14b, Cdh20, C2ORF42, Fgf14, Ddt, Erbb4, Penk, Slc35b2, Rhoq, Slc26a8,
Mkln1, Sema3a, Tbata, Paics, Mtf2, Hsd17b2, Ndn, Fgfr3, Srgap3, Sesn3, Cubn, Cdkn2b, Dnajb12, C19ORF60, Gmds, Dhrs3, KIAA0895, Mest, Stard3nl, Kcnk13, Ccnh, Mrps12, Mlc1, Bex3, Dpf2,
Art5, Btg4, Kpna1, Arhgdig, Scg2, Tgif2lx1, Cyp26a1, Irf9, Impa2, Fgr, Arnt2, Aplnr, Usp16, Serpini1, Tmem218, Soat2, L2hgdh, Traf7, Kcnv2, Washc1, Pfn2, Entpd6, Minar1, Cdh7, Gpr45,
Gpr171, Fhl5, Crhr1, Ly9, Pcdh7, Mc4r, Tyr, Cdx2, S100a10, Htra1, Csk, Adgrl2, Dop1b, Foxd3, Gpc5, Slc9a6, P2ry14, Tfap2a, Cyp7a1, Kcnh7, Scnn1b, Golga7b, Gpr85, Msto1, Crtac1,
Pctp, Ilf2, Cdkn2c, E2f3, Efhd1, Tead2, Top2b, Slc38a4, Hcrtr1, Det1, C19ORF43, Foxb1, Tcta, Pfkfb2, Aldh1a3, Dtx1, Ube2v1, Plscr3, Slc32a1, PIH1D3, Sorcs1, C10ORF35, Gmfb, Pabpc4, Hip1,
Atp5if1, Dner, Adam7, Eml6, Prss12, Exoc7, Srfbp1, Asb6, Lhx4, Zp2, Tmem39a, Aurkc, Omg, Gtf2a1, Btk, Terf2ip, Gtf2h2, Vdac3, Brca1, Tnfrsf12a, Mcrip2, Cdk5, Rmnd1, Birc2, Atmin
